microRNA set: negative regulation of actin filament polymerization (GO:0030837)
Species: Homo sapiens
Database: miEAA, GO Annotations indirect mature

microRNAs (396):
hsa-let-7a-3p, hsa-let-7b-3p, hsa-let-7b-5p, hsa-let-7f-1-3p, hsa-let-7f-2-3p, hsa-miR-1-3p, hsa-miR-100-5p, hsa-miR-103a-2-5p, hsa-miR-103a-3p, hsa-miR-106b-5p, hsa-miR-107, hsa-miR-10a-5p, hsa-miR-10b-5p, hsa-miR-1185-1-3p, hsa-miR-1185-2-3p, hsa-miR-1199-5p, hsa-miR-1207-3p, hsa-miR-1228-3p, hsa-miR-124-3p, hsa-miR-1245a, hsa-miR-1252-3p, hsa-miR-1253, hsa-miR-125a-3p, hsa-miR-126-3p, hsa-miR-1271-5p,
hsa-miR-1273h-5p, hsa-miR-1277-5p, hsa-miR-128-3p, hsa-miR-1285-3p, hsa-miR-129-5p, hsa-miR-1290, hsa-miR-1298-5p, hsa-miR-1303, hsa-miR-1304-5p, hsa-miR-1305, hsa-miR-130b-5p, hsa-miR-134-3p, hsa-miR-1343-5p, hsa-miR-138-5p, hsa-miR-142-3p, hsa-miR-142-5p, hsa-miR-147a, hsa-miR-149-3p, hsa-miR-153-3p, hsa-miR-155-5p, hsa-miR-15a-5p, hsa-miR-15b-5p, hsa-miR-16-5p, hsa-miR-17-5p, hsa-miR-181a-5p,
hsa-miR-181b-5p, hsa-miR-181c-5p, hsa-miR-181d-5p, hsa-miR-182-3p, hsa-miR-182-5p, hsa-miR-18a-5p, hsa-miR-18b-5p, hsa-miR-1908-5p, hsa-miR-1909-5p, hsa-miR-190a-3p, hsa-miR-192-5p, hsa-miR-193b-3p, hsa-miR-195-5p, hsa-miR-196a-3p, hsa-miR-1973, hsa-miR-19a-3p, hsa-miR-19b-3p, hsa-miR-203a-5p, hsa-miR-206, hsa-miR-20a-5p, hsa-miR-20b-5p, hsa-miR-214-3p, hsa-miR-215-5p, hsa-miR-216b-3p, hsa-miR-218-5p,
hsa-miR-219a-5p, hsa-miR-222-3p, hsa-miR-223-3p, hsa-miR-223-5p, hsa-miR-224-3p, hsa-miR-2276-5p, hsa-miR-23a-3p, hsa-miR-2467-5p, hsa-miR-25-3p, hsa-miR-26a-1-3p, hsa-miR-26a-5p, hsa-miR-26b-5p, hsa-miR-27a-3p, hsa-miR-27b-3p, hsa-miR-27b-5p, hsa-miR-297, hsa-miR-302b-5p, hsa-miR-302c-3p, hsa-miR-302d-5p, hsa-miR-302f, hsa-miR-3074-3p, hsa-miR-30a-5p, hsa-miR-30b-3p, hsa-miR-30b-5p, hsa-miR-30c-1-3p,
hsa-miR-30c-2-3p, hsa-miR-30c-5p, hsa-miR-30d-5p, hsa-miR-30e-5p, hsa-miR-3116, hsa-miR-3119, hsa-miR-3136-3p, hsa-miR-3150a-3p, hsa-miR-3151-5p, hsa-miR-3162-3p, hsa-miR-3163, hsa-miR-3174, hsa-miR-3175, hsa-miR-3179, hsa-miR-3187-3p, hsa-miR-3187-5p, hsa-miR-3188, hsa-miR-32-3p, hsa-miR-32-5p, hsa-miR-3200-5p, hsa-miR-320a-3p, hsa-miR-320b, hsa-miR-320c, hsa-miR-320d, hsa-miR-324-5p,
hsa-miR-329-3p, hsa-miR-330-3p, hsa-miR-335-3p, hsa-miR-335-5p, hsa-miR-342-5p, hsa-miR-346, hsa-miR-3606-3p, hsa-miR-361-3p, hsa-miR-3617-3p, hsa-miR-3619-5p, hsa-miR-362-3p, hsa-miR-3622b-5p, hsa-miR-363-3p, hsa-miR-3650, hsa-miR-3662, hsa-miR-3663-5p, hsa-miR-367-3p, hsa-miR-3675-5p, hsa-miR-3677-5p, hsa-miR-3680-3p, hsa-miR-3681-5p, hsa-miR-3689a-3p, hsa-miR-3689b-3p, hsa-miR-3689c, hsa-miR-369-3p,
hsa-miR-3690, hsa-miR-3692-3p, hsa-miR-371a-5p, hsa-miR-371b-5p, hsa-miR-372-5p, hsa-miR-373-5p, hsa-miR-374a-5p, hsa-miR-374b-3p, hsa-miR-374b-5p, hsa-miR-377-3p, hsa-miR-378a-5p, hsa-miR-383-5p, hsa-miR-3924, hsa-miR-3928-5p, hsa-miR-3936, hsa-miR-3941, hsa-miR-3942-5p, hsa-miR-3975, hsa-miR-3977, hsa-miR-410-3p, hsa-miR-424-3p, hsa-miR-424-5p, hsa-miR-4268, hsa-miR-4280, hsa-miR-4291,
hsa-miR-4303, hsa-miR-4307, hsa-miR-4311, hsa-miR-4429, hsa-miR-4433a-5p, hsa-miR-4435, hsa-miR-4445-5p, hsa-miR-4446-5p, hsa-miR-4447, hsa-miR-4448, hsa-miR-4454, hsa-miR-4472, hsa-miR-4477b, hsa-miR-448, hsa-miR-4487, hsa-miR-4505, hsa-miR-450b-5p, hsa-miR-4524a-5p, hsa-miR-4524b-5p, hsa-miR-455-3p, hsa-miR-4638-3p, hsa-miR-4641, hsa-miR-4664-5p, hsa-miR-4681, hsa-miR-4690-3p,
hsa-miR-4693-3p, hsa-miR-4695-5p, hsa-miR-4699-3p, hsa-miR-4701-5p, hsa-miR-4703-5p, hsa-miR-4707-3p, hsa-miR-4722-3p, hsa-miR-4722-5p, hsa-miR-4724-3p, hsa-miR-4728-5p, hsa-miR-4729, hsa-miR-4731-5p, hsa-miR-4732-5p, hsa-miR-4735-3p, hsa-miR-4738-3p, hsa-miR-4755-3p, hsa-miR-4755-5p, hsa-miR-4760-5p, hsa-miR-4762-3p, hsa-miR-4764-5p, hsa-miR-4766-5p, hsa-miR-4775, hsa-miR-4780, hsa-miR-4782-3p, hsa-miR-4785,
hsa-miR-4787-5p, hsa-miR-4789-5p, hsa-miR-4793-3p, hsa-miR-4796-5p, hsa-miR-4797-5p, hsa-miR-484, hsa-miR-485-5p, hsa-miR-486-3p, hsa-miR-488-3p, hsa-miR-491-3p, hsa-miR-491-5p, hsa-miR-493-5p, hsa-miR-495-3p, hsa-miR-497-5p, hsa-miR-5006-3p, hsa-miR-5010-3p, hsa-miR-5011-5p, hsa-miR-503-5p, hsa-miR-507, hsa-miR-508-3p, hsa-miR-508-5p, hsa-miR-5087, hsa-miR-510-3p, hsa-miR-513a-3p, hsa-miR-513c-3p,
hsa-miR-5189-5p, hsa-miR-518a-5p, hsa-miR-5197-5p, hsa-miR-519d-3p, hsa-miR-519d-5p, hsa-miR-520f-3p, hsa-miR-522-3p, hsa-miR-526b-5p, hsa-miR-527, hsa-miR-548at-5p, hsa-miR-548av-5p, hsa-miR-548c-3p, hsa-miR-548k, hsa-miR-548n, hsa-miR-548s, hsa-miR-556-3p, hsa-miR-557, hsa-miR-5584-3p, hsa-miR-5586-3p, hsa-miR-5589-3p, hsa-miR-5590-3p, hsa-miR-561-3p, hsa-miR-567, hsa-miR-5680, hsa-miR-5681a,
hsa-miR-5685, hsa-miR-5688, hsa-miR-5690, hsa-miR-5692b, hsa-miR-5692c, hsa-miR-5694, hsa-miR-570-3p, hsa-miR-574-5p, hsa-miR-577, hsa-miR-5787, hsa-miR-580-3p, hsa-miR-588, hsa-miR-590-3p, hsa-miR-603, hsa-miR-6073, hsa-miR-6083, hsa-miR-6085, hsa-miR-6090, hsa-miR-612, hsa-miR-6131, hsa-miR-615-3p, hsa-miR-616-5p, hsa-miR-623, hsa-miR-633, hsa-miR-642a-5p,
hsa-miR-646, hsa-miR-6499-3p, hsa-miR-6510-5p, hsa-miR-6512-3p, hsa-miR-6513-3p, hsa-miR-6516-5p, hsa-miR-654-3p, hsa-miR-661, hsa-miR-663a, hsa-miR-665, hsa-miR-6720-5p, hsa-miR-6721-5p, hsa-miR-6727-3p, hsa-miR-6730-5p, hsa-miR-6742-5p, hsa-miR-6743-3p, hsa-miR-6747-3p, hsa-miR-6751-3p, hsa-miR-6757-5p, hsa-miR-6763-5p, hsa-miR-6765-5p, hsa-miR-6766-3p, hsa-miR-6770-5p, hsa-miR-6772-3p, hsa-miR-6779-3p,
hsa-miR-6779-5p, hsa-miR-6780a-5p, hsa-miR-6780b-3p, hsa-miR-6782-5p, hsa-miR-6785-5p, hsa-miR-6787-5p, hsa-miR-6788-5p, hsa-miR-6790-3p, hsa-miR-6796-3p, hsa-miR-6796-5p, hsa-miR-6799-5p, hsa-miR-6806-3p, hsa-miR-6813-5p, hsa-miR-6818-5p, hsa-miR-6821-3p, hsa-miR-6825-5p, hsa-miR-6838-5p, hsa-miR-6840-3p, hsa-miR-6843-3p, hsa-miR-6848-3p, hsa-miR-6849-3p, hsa-miR-6849-5p, hsa-miR-6856-3p, hsa-miR-6860, hsa-miR-6864-5p,
hsa-miR-6867-5p, hsa-miR-6881-5p, hsa-miR-6883-3p, hsa-miR-6883-5p, hsa-miR-6884-3p, hsa-miR-6884-5p, hsa-miR-6890-5p, hsa-miR-6892-3p, hsa-miR-6892-5p, hsa-miR-7-5p, hsa-miR-7106-5p, hsa-miR-7150, hsa-miR-7155-3p, hsa-miR-7515, hsa-miR-759, hsa-miR-761, hsa-miR-766-3p, hsa-miR-766-5p, hsa-miR-769-5p, hsa-miR-7703, hsa-miR-7849-3p, hsa-miR-7852-3p, hsa-miR-7856-5p, hsa-miR-7977, hsa-miR-7978,
hsa-miR-8054, hsa-miR-8061, hsa-miR-8062, hsa-miR-8079, hsa-miR-8485, hsa-miR-873-5p, hsa-miR-874-5p, hsa-miR-877-3p, hsa-miR-885-3p, hsa-miR-887-5p, hsa-miR-890, hsa-miR-922, hsa-miR-92a-3p, hsa-miR-92b-3p, hsa-miR-93-5p, hsa-miR-939-3p, hsa-miR-939-5p, hsa-miR-941, hsa-miR-96-5p, hsa-miR-98-3p, hsa-miR-99b-3p
